# resistance to chemicals: decreased (Echinacea extract)

Organism: Saccharomyces cerevisiae S288C
Source: Saccharomyces Genome Database phenotype annotations

Genes whose perturbation gives this phenotype (22):
- GAS1 (1,3-beta-glucanosyltransferase GAS1): null, systematic mutation set PMID:20429770
- YPL182C: null, systematic mutation set PMID:20429770
- PIG2 (putative protein phosphatase regulator PIG2): null, systematic mutation set PMID:20429770
- YPR071W (uncharacterized protein): null, systematic mutation set PMID:20429770
- CAX4 (dolichyldiphosphatase): null, systematic mutation set PMID:20429770
- YLR402W: null, systematic mutation set PMID:20429770
- URM1 (ubiquitin-related modifier URM1): null, systematic mutation set PMID:20429770
- PHO2 (Pho2p): null, systematic mutation set PMID:20429770
- BEM2 (GTPase-activating protein BEM2): null, systematic mutation set PMID:20429770
- SIN4 (Sin4p): null, systematic mutation set PMID:20429770
- HOC1 (alpha-1,6-mannosyltransferase): null, systematic mutation set PMID:20429770
- YAL056C-A: null, systematic mutation set PMID:20429770
- AXL2 (Axl2p): null, systematic mutation set PMID:20429770
- WSS1 (metalloendopeptidase WSS1): null, systematic mutation set PMID:20429770
- OPI3 (bifunctional phosphatidyl-N-methylethanolamine N-methyltransferase/phosphatidyl-N-dimethylethanolamine N-methyltransferase): null, systematic mutation set PMID:20429770
- MNN10 (alpha-1,6-mannosyltransferase): null, systematic mutation set PMID:20429770
- PRO2 (glutamate-5-semialdehyde dehydrogenase): null, systematic mutation set PMID:20429770
- YPL264C (uncharacterized protein): null, systematic mutation set PMID:20429770
- YDR455C: null, systematic mutation set PMID:20429770
- KRE6 (beta-glucan synthesis-associated protein KRE6): null, systematic mutation set PMID:20429770
- OPI9 (Dubious open reading frame; unlikely to encode a functional protein, based on available experimental and comparative sequence data; partially overlaps the verified ORF VRP1/YLR337C): null, systematic mutation set PMID:20429770
- SPT20 (Spt20p): null, systematic mutation set PMID:20429770

Parent terms: is a resistance to chemicals: decreased
